Organism: Homo sapiens
Source: ChEA3 tissue library, hematopoietic
Content: genes co-expressed with the factor in samples of this tissue

Co-expressed genes (300):
MLECP1, RP11-151H2.1, AMBN, MYBPC2, RP11-348H3.2, TAS2R64P, BNIP3P41, ATP5PBP4, ETF1P3, CUX2, TCF12, HYLS1, TCF4, CCDC88A, DAB2, TPM3P9, TRAV37, RP11-87N3.6, ENAM, PRSS29P, RP11-407N8.4, RP11-588L15.1, OCLM, FHIP2A, GPR180,
MTERF3, RCL1, PTPN9, CHODL, RP11-927P21.5, POLG, RP11-133L14.2, RAB11FIP1, RP11-386M24.1, DOCK10, NOTCH2NLA, UGCG, RREB1, PLCG2, RPL5P5, MBNL1, AC068491.3, CEP162, STK11IP, AHR, IQGAP1, EMILIN2, ERMARD, RP11-267M23.7, MTUS2,
GNA14, OSBPL2, CCDC112, AP000769.1, ACTG1P17, IL3RA, OTUD1, CTD-2347I17.1, VMP1, CASTOR3P, CATSPER1, SMCHD1, PARP8, RP11-438N5.2, CHD9, RPE, RP11-274B21.1, REL, AC006335.2, DCANP1, KDM2A, RP11-437B10.1, TLR2, CDC40, ARSG,
GSTM4, SLC10A1, RP11-449J3.3, RP13-104F24.1, MON1B, EGR2, STX7, TNFAIP3, FRYL, OGFRL1, WDR26, RP11-239C9.1, MCOLN2, TLR4, SNX27, RIMBP3C, GOLGA2P2Y, JARID2, RP5-1042K10.12, MPEG1, FZD10, RHOU, OR13C1P, NAMPT, LRRC37A4P,
CDC14A, PFKFB2, CD300E, H1-4, CPM, TPM3P6, RP11-611O2.6, IKZF5, DMXL2, TIFAB, VCAN, LYZ, GAS7, MS4A6A, DDX11L5, PIK3CG, RP11-1070B7.3, ZNF100, H2AC20, RP11-349G13.1, ATXN7, PNRC1, PPIHP1, SMYD4, MARCKSL1P1,
RP11-16E23.4, RPS10P21, AHNAK, RPL23AP51, SAMHD1, NFKBIZ, TMEM14EP, SPIN2A, SENP6, BBS2, SOX5, VPS13C, SMG1, CEP295NL, IFT46, ZFHX3, VCPIP1, CSF2RB, ZBTB43, ZNF354B, BTN3A3, CD2AP, SHPRH, LRRFIP1, CCR1,
CCNL1, PDZD8, CTD-2302E22.1, RP13-104F24.3, RP5-945F2.1, SNX30, HOXA2, AP000705.8, SAFB2, TASOR, RP5-1163L11.2, ARF1P2, PHC3, FCRLA, GPR132, JMJD1C, AKAP13, SFT2D2, H2AC15, RNF213, RXFP2, RHOQP1, H2AC21, MEFV, QKI,
IL6R, CD93, H2BC18, RP11-629O1.3, H2BC5, TIMM9P2, MAP10, ADPGK, TNFAIP2, PLEKHG2, RP11-139K1.2, PCDHGA8, GNL3LP1, BCLAF1, SRGN, ITPR2, RP11-618N24.1, CAMTA1, RP11-647O20.1, SOD2, RBM39, H2AC18, SETD1A, ADAM21, KRT8P46,
ZNF140, RP11-330M2.3, GOLGB1, UNC119, NRSN1, NR2E3, NEK4, AOAH, LILRP1, PRLR, RP11-295P9.2, IRF8, SCB-64M4.1, ZZEF1, NCOA2, RP11-255E6.5, CLEC5A, RP2, TAOK1, UPF3A, CEP120, PTGER4, RP13-644M16.4, FO538757.2, DISP1,
KIFBP, PTPN2, CTD-2207O23.3, TEN1-CDK3, SEPTIN7P6, RNF38, NUTM2G, MED13L, FCGR1BP, DOCK8, IRS2, GPR65, CCSAP, ZNF236, RGPD8, CHMP4BP1, RPL23AP23, FNDC3B, FGL2, RP11-277I20.3, PTPRO, H2AC13, NLRP3, CDV3P1, RP11-247I13.6,
HAPSTR1, MYCBP2, S1PR3, TRA2B, CFAP65, TLR9, WDR11, TRIM45, FGD2, HDAC4, RP11-34E5.4, FRY, H2BC17, ZNF443, LILRB4, RP11-497H16.7, UTRN, CDHR5, DYRK1A, ORC1, HAVCR2, PLEKHM1P1, YWHAQP6, DOCK2, PREX1,
CERKL, BANF2, H3C4, SMAD3, FOSL2, FUT4, STX11, SPOPL, CD55, RP11-317F20.2, RBM47, MACF1, ROCK1, IRAK3, PCNX1, RNASE6, PNPLA8, NCF2, CTC-360J11.6, MYLIP, EIF4A2P1, FYB1, ERCC6L2, BTG1, MEF2D

Transcription factor: ZEB2 (zinc finger E-box binding homeobox 2)
